Organism: Homo sapiens
Source: Harmonizome dataset PFOCR Pathway Figure Associations 2024
Set type: pathway
Association: protein-pathway associations extracted from figures in published literature
Measurement: association by literature curation

Genes (15):
- APOC1 (apolipoprotein C1)
- FOXA2 (forkhead box A2)
- HRAS (HRas proto-oncogene, GTPase)
- BMP4 (bone morphogenetic protein 4)
- APP (amyloid beta precursor protein)
- BARX1 (BARX homeobox 1)
- FOXA3 (forkhead box A3)
- FGFR3 (fibroblast growth factor receptor 3)
- SLC30A3 (solute carrier family 30 member 3)
- STAT3 (signal transducer and activator of transcription 3)
- ALAS2 (5'-aminolevulinate synthase 2)
- CD36 (CD36 molecule (CD36 blood group))
- THRSP (thyroid hormone responsive)
- CAMK2B (calcium/calmodulin dependent protein kinase II beta)
- NUMBL (NUMB like endocytic adaptor protein)

Set: PMC1479345__F6
Pathway analysis (Pathway Figure Optical Character Recognition, )
Study: PMC1479345
Link: https://pfocr.wikipathways.org/figures/PMC1479345__F6.html
